Organism: Homo sapiens
Source: ChEA3 tissue library, prostate
Content: genes co-expressed with the factor in samples of this tissue

Co-expressed genes (300):
ANXA2, AJUBA, ERLIN1, TJP2, TAP2, EHD4, RARG, PGAP4, IER5, SCRN1, JOSD1, TRIP6, NECTIN1, EXT1, PI4K2A, OSBPL3, TNIP1, PATL1, LRRC8A, SDC4, PLCD3, EPHA2, PROSER2, PLP2, ITPR3,
TICAM1, MET, TRIM47, SMAD3, B3GNT3, NXT1, TOR4A, MISP, RELB, COTL1, TUBB6, TPBG, PPP1R18, ASPHD2, INPP1, TPD52L2, HMGA1, PHF19, GPRC5A, PPP4R1, SERPINB8, EGFR, EIF6, RAB34, ARHGAP23,
IER3, KLF5, AMOTL2, AKIRIN2, RFWD3, ACTN4, RAE1, FSTL3, GADD45A, MAFG, ARSJ, BTG3, TRIM29, ELK3, CDCP1, MAP3K9, RGS19, ARL4D, MSANTD3, SPHK1, RP11-1166P10.1, EFNB1, TRIP10, FXYD5, SFN,
APCDD1L, NFKBIE, GJB3, TNFAIP1, RAC1, MST1R, RAI14, FOXE1, ZNF488, CDH3, PDLIM1, P2RY2, TNFRSF12A, EZR, ZNF185, TFDP1, S100A16, TBC1D2, YWHAH, VGLL1, SLC25A43, PPARD, UBASH3B, TRIM16, PXDC1,
LAMB3, H2AC10P, ANKRD33B, ZNF574, DEDD2, GNA15, LPCAT4, CAPN2, GLA, PANX1, DUSP7, DBNDD2, AIFM2, HAS3, RBBP8, RIPK4, ACSL4, SLC3A2, PAK6, RHOG, SERTAD2, PLS3, CSNK2A2, IRAK2, BAK1,
CLDN1, FSCN1, CHRAC1, ITGA3, EMC8, TRIM25, UTP4, ARHGEF28, CTB-60B18.22, MYOF, FJX1, GTF3C5, RNF114, FRMD6, CGB7, CNN2, CEBPB, BID, MROH6, PPTC7, MALL, TGFA, PFKP, SOX7, MT2A,
BMAL2, NR1D1, IL15RA, ETV5, CDC25B, CDR2, ADAM8, ANXA5, MYO1B, PMAIP1, TENT4A, SLC43A3, GALNT14, TIAM1, OSER1, SDC1, SPRED2, CAPN1, CDCA4, BNC1, PLIN3, DUSP5, SLC4A11, CDYL, BFAR,
NIPAL4, RP11-989E6.13, TRMT6, NCEH1, CD59, MEAK7, FOXQ1, ST6GALNAC2, STK24, NIBAN2, HRH1, CAV1, FGF2, SMCO2, RAPGEFL1, VDAC2, RIN1, TOMM34, CLINT1, SQOR, SH3RF2, CHST7, FANCE, GPR39, MICALL1,
KRT7, LPAR5, MTHFD1L, TMLHE, NRM, KRT19, TACSTD2, UGCG, XXBAC-BPG246D15.9, PRICKLE3, NTN4, PLEK2, SLC20A2, ARL6IP6, S1PR5, RHEBL1, LY6K, UBALD2, TNFRSF1A, UBC, PSMB7, SLC10A3, CLCF1, DDX47, MSLN,
ZBTB2, PRSS12, ETS1, NUP188, ADGRF4, FLII, NUP153, SGPP2, AGPAT2, AFAP1L1, C19orf33, UBTD1, ANXA8, DCAF15, MYL12A, TWIST2, DMKN, ACD, SQSTM1, PTPRH, NAB2, KRT9, GPAT3, BCAR3, BICD2,
TTC7A, CARD19, CDKN2A, RAB11FIP5, STK17A, ADORA2B, CLIC1, IQCJ-SCHIP1, SIRPA, ANXA1, DUOXA1, MB21D2, TUBA1C, S100A10, DNTTIP1, ALS2CL, SEMA4B, SMURF1, TBC1D22B, MED27, GPR87, PSG4, MSN, CAVIN1, PITPNB,
CARD10, TRAF2, NIP7, TOR1A, PVR, AKR1B1, IFFO2, CD55, CORO1C, TMEM92, TXN, TEAD1, ARSI, HMG20A, SACK1B, LMNB2, CDC42EP1, ARHGEF18, PPL, TINAGL1, CRIM1, SH2D5, STAU1, PDLIM4, MCUB

Transcription factor: ELF4 (E74 like ETS transcription factor 4)
